Organism: Homo sapiens
Source: miEAA, miRBase Seed family mature

microRNAs (1):
hsa-miR-432-5p

microRNA set: CUUGGAG
